Organism: Homo sapiens
Source: Harmonizome dataset DISEASES Experimental Gene-Disease Association Evidence Scores 2025
Set type: disease
Association: gene-disease associations by integrating evidence from experimental studies
Measurement: genetic association by data aggregation from genome-wide association and other genetic association studies

Genes (137):
ATP6V1G2, LST1, DDX39B, NCR3, LTB, LTA, NFKBIL1, MICB, TNF, MCCD1, STAT4, STAT1, PTPN22, RSBN1, KCP, TNPO3, IRF5, DCLRE1B, AP4B1, BCL2L15, HIPK1, BTNL2, TSBP1, HLA-DRA, CDK6,
AIF1, BAG6, PRRC2A, HLA-B, PHTF1, FLNC, ATP6V1F, RGL1, NCF2, ARPC5, SMG7, APOBEC4, ATG5, PRDM1, C1QTNF2, PTTG1, SLU7, ANXA6, GPX3, TNIP1, SDK1, SSMEM1, KLHDC10, TMEM209, SLC25A13,
IL23R, SERBP1, IL12RB2, HLA-DRB5, PDE4A, ICAM3, MRPL4, TYK2, RAVER1, CDC37, ZGLP1, ICAM5, ICAM4, ICAM1, FDX2, MAGI3, HLA-DPB1, HLA-DOA, BRD2, COL11A2, HLA-DPA1, BLK, FAM167A, WDFY4, LRRC18,
FLNB, OLFML3, DNASE1L3, ABHD6, TMEM175, RNF212, GAK, DGKQ, SLC26A1, IDUA, FGFRL1, LRP5, C11orf24, PPP6R3, TNFAIP3, PRRG2, PRR12, IRF3, ADM5, SCAF1, RRAS, CPT1C, NOSIP, RCN3, BCL2L12,
PRMT1, FCGRT, RPH3A, PTPN11, RPL6, HECTD4, YPEL1, SDF2L1, YDJC, PPIL2, UBE2L3, CCDC116, RIMBP3C, CDHR5, LMNTD2, DRD4, SCT, NEMP2, RASSF7, LRRC56, GLS, DEAF1, HRAS, PHRF1, TMEM80,
EPS8L2, NAB1, IRF7, EIF4H, LIMK1, ELN, LAT2, IRF8, KPNA4, ARL14, TNFSF4, SLC6A15

Set: Myositis
An inflammatory process affecting the skeletal muscles. Causes include infections, injuries, and autoimmune disorders.. Inflammation of a muscle or muscle tissue. (Experimental Factor Ontology, EFO_0000783)
